GO term: cerebellar Purkinje cell-granule cell precursor cell signaling
Species: Xenopus laevis
Database: Gene Ontology annotations
Description: Any process that mediates the transfer of information from Purkinje cells to granule cell precursors.
Identifier: GO:0021937
Parent terms: is a cell-cell signaling
Aspect: biological process
Evidence codes: ISS sequence or structural similarity

Genes annotated directly (1):
- lhx1.L (LIM homeobox 1 L homeolog): acts upstream of or within, ISS
